Organism: Homo sapiens
Source: Harmonizome dataset GO Biological Process Annotations 2015
Set type: biological process

Genes (8):
MKKS, EDN3, EDNRA, HTR2A, BBS2, EDN2, EDN1, AGT

Gene list: artery smooth muscle contraction
A process in which force is generated within smooth muscle tissue, resulting in a change in muscle geometry. This process occurs in the artery. Force generation involves a chemo-mechanical energy conversion step that is carried out by the actin/myosin complex activity, which generates force through ATP hydrolysis. The artery is a vessel carrying blood away from the heart. (Gene Ontology, GO_0014824)
Link: http://amigo.geneontology.org/amigo/term/GO:0014824
